Disease: Rothmund-Thomson Syndrome Type 2
Species: Homo sapiens
Database: Rat Genome Database disease ontology annotations
Identifier: DOID:9005992
Synonyms: Rothmund-Thomson syndrome 2; RTS2
Parent terms: is a Rothmund-Thomson syndrome
Evidence codes: IAGP association of genotype and phenotype

Genes annotated directly (2):
- RECQL4 (RecQ like helicase 4): IAGP from ClinVar; IAGP from OMIM; IAGP from ClinVar PMID:10319867; 9 more
- ANAPC1 (anaphase promoting complex subunit 1): IAGP from ClinVar PMID:25741868
